Organism: Drosophila melanogaster
Source: Gene Ontology annotations
Aspect: molecular function
Evidence codes: IEA electronic annotation; NAS non-traceable author statement

Genes annotated directly (4):
- dsf (dissatisfaction): enables, NAS PMID:11715043
- ERR (estrogen-related receptor): enables, IEA
- Hnf4 (Hepatocyte nuclear factor 4): enables, IEA
- usp (ultraspiracle): enables, IEA

GO term: nuclear steroid receptor activity
A nuclear receptor activity regulated by steroid binding and modulating the transcription of specific gene sets transcribed by RNA polymerase II.
Identifier: GO:0003707
Parent terms: is a nuclear receptor activity
